nucleotide-sugar metabolic process (GO:0009225)
Caenorhabditis elegans, WormEnrichr library GO Biological Process 2018

Set type: genes annotated to a Gene Ontology biological process

Genes (9):
- bre-1 (GDP-mannose 4,6 dehydratase 1)
- D1005.2 (UTP--glucose-1-phosphate uridylyltransferase)
- gfat-1 (glutamine--fructose-6-phosphate transaminase (isomerizing))
- gfat-2 (glutamine--fructose-6-phosphate transaminase (isomerizing))
- gmd-2 (GDP-mannose 4,6 dehydratase 2)
- parg-1 (Poly(ADP-ribose) glycohydrolase 1;poly(ADP-ribose) glycohydrolase)
- parg-2 (Poly(ADP-ribose) glycohydrolase 2)
- rml-1 (UTP--glucose-1-phosphate uridylyltransferase)
- sqv-6 (Xylosyltransferase sqv-6;protein xylosyltransferase)
